Pathway: Pentose Phosphate Pathway
Species: Homo sapiens
Database: SMPDB, Enrichment Map gene sets
Identifier: SMP0087400

Genes (14):
FBP1, RPIA, Dmel\CG13369, TALDO1P1, PGLS, RPE, DERA, PGM1, Aldo, Pfk, MSMB, G6PD, Pgi, TKT
